Organism: Rattus norvegicus
Source: miEAA, miRWalk GO mature

microRNAs (3):
rno-miR-1-3p, rno-miR-15b-5p, rno-miR-16-5p

microRNA set: GO0010044 response to aluminum ion
